microRNA set: 23709668
Species: Arabidopsis thaliana
Database: miEAA, miRBase Pubmed precursor

microRNAs (1):
ath-MIR8121
